Organism: Gallus gallus
Source: miEAA, GO Annotations indirect mature

microRNAs (2):
gga-miR-221-3p, gga-miR-124a-3p

microRNA set: cell migration (GO:0016477)
